Organism: Rattus norvegicus
Source: Gene Ontology annotations
Aspect: molecular function
Evidence codes: IBA biological aspect of ancestor; IDA direct assay; ISO sequence orthology

Genes annotated directly (2):
- Glrx (glutaredoxin): enables, IDA PMID:12135599; IBA; ISO
- Glrxl1 (glutaredoxin like 1): enables, IBA

Further genes annotated to more specific terms (4):
Gsto1 Gsr Clic1 Gsto2

GO term: glutathione disulfide oxidoreductase activity
Catalysis of the reaction: 2 glutathione + electron acceptor = glutathione disulfide + electron donor.
Identifier: GO:0015038
Synonyms: glutathione disulphide oxidoreductase activity
Parent terms: is a disulfide oxidoreductase activity
Child terms with annotated genes: glutathione-disulfide reductase (NADPH) activity (1); glutathione dehydrogenase (ascorbate) activity (3)
